TP-050
Homo sapiens, Probes & Drugs

Targets (4):
- GRIN1 (glutamate ionotropic receptor NMDA type subunit 1): cellular pActivity 6.29
- GRIN2A (glutamate ionotropic receptor NMDA type subunit 2A): modulator; biochemical pActivity 6.29; cellular pActivity 6.29
- PDE3A (phosphodiesterase 3A): biochemical pActivity 5.1
- SLC6A3 (solute carrier family 6 member 3): biochemical pActivity 5.02
